Organism: Mus musculus
Source: miEAA, miRWalk GO mature

microRNAs (75):
mmu-miR-181a-1-3p, mmu-miR-29b-3p, mmu-miR-181b-5p, mmu-miR-541-5p, mmu-miR-27b-3p, mmu-miR-149-5p, mmu-miR-9-5p, mmu-miR-223-3p, mmu-miR-340-5p, mmu-miR-181a-5p, mmu-miR-122-5p, mmu-miR-29c-3p, mmu-miR-34a-5p, mmu-miR-7b-5p, mmu-miR-140-5p, mmu-miR-15a-5p, mmu-let-7b-5p, mmu-miR-30e-5p, mmu-miR-34b-5p, mmu-miR-125b-5p, mmu-miR-222-3p, mmu-miR-320-3p, mmu-miR-146a-5p, mmu-miR-150-5p, mmu-miR-96-5p,
mmu-miR-128-3p, mmu-miR-494-3p, mmu-miR-29a-3p, mmu-miR-27a-3p, mmu-miR-18a-5p, mmu-miR-205-5p, mmu-miR-362-5p, mmu-miR-33-5p, mmu-miR-16-5p, mmu-miR-101a-3p, mmu-miR-221-3p, mmu-miR-451a, mmu-miR-142a-3p, mmu-miR-182-5p, mmu-miR-31-5p, mmu-miR-126a-5p, mmu-miR-20b-5p, mmu-miR-301b-3p, mmu-miR-758-3p, mmu-miR-30c-5p, mmu-miR-23b-3p, mmu-miR-190a-5p, mmu-miR-133a-3p, mmu-miR-297a-5p, mmu-miR-124-3p,
mmu-miR-324-3p, mmu-miR-126a-3p, mmu-miR-20a-5p, mmu-miR-34c-5p, mmu-miR-425-5p, mmu-miR-155-5p, mmu-miR-449a-5p, mmu-miR-1a-3p, mmu-miR-24-3p, mmu-miR-199a-3p, mmu-miR-26a-5p, mmu-miR-195a-5p, mmu-miR-503-5p, mmu-miR-136-5p, mmu-miR-19b-3p, mmu-miR-17-5p, mmu-miR-93-5p, mmu-miR-210-3p, mmu-miR-219a-5p, mmu-miR-184-3p, mmu-miR-106b-5p, mmu-miR-103-3p, mmu-miR-497a-5p, mmu-miR-433-3p, mmu-miR-363-3p

microRNA set: GO0042803 protein homodimerization activity
